# Sema4d

Organism: Mus musculus
Source: miEAA, miRTarBase mature

microRNAs (3):
- mmu-miR-34b-5p
- mmu-miR-743a-3p
- mmu-miR-743b-3p
